Organism: Rattus norvegicus
Source: miEAA, GO Annotations indirect mature

microRNAs (13):
rno-miR-1-3p, rno-miR-135a-5p, rno-miR-144-3p, rno-miR-145-5p, rno-miR-146a-5p, rno-miR-146b-5p, rno-miR-181c-5p, rno-miR-195-5p, rno-miR-199a-5p, rno-miR-203a-3p, rno-miR-221-5p, rno-miR-27a-3p, rno-miR-344b-1-3p

microRNA set: positive regulation of nitric oxide biosynthetic process (GO:0045429)
